PD229740
Homo sapiens, Probes & Drugs

Targets (15):
- FFP: biochemical pActivity 5.0
- GAA (alpha glucosidase): biochemical pActivity 4.92
- KDM4E (lysine demethylase 4E): biochemical pActivity 4.7
- KMT2A (lysine methyltransferase 2A): biochemical pActivity 4.6
- L3MBTL1 (L3MBTL histone methyl-lysine binding protein 1): biochemical pActivity 4.4
- MAPK1 (mitogen-activated protein kinase 1): biochemical pActivity 4.6
- MAPT (microtubule associated protein tau): biochemical pActivity 4.97
- MEN1 (menin 1): biochemical pActivity 4.6
- NFKB1 (nuclear factor kappa B subunit 1): biochemical pActivity 5.77
- NFKB2 (nuclear factor kappa B subunit 2): biochemical pActivity 5.77
- NPC1 (NPC intracellular cholesterol transporter 1): biochemical pActivity 5.55
- RAB9A (RAB9A, member RAS oncogene family): biochemical pActivity 5.5
- RELA (RELA proto-oncogene, NF-kB subunit): biochemical pActivity 5.77
- RORC (RAR related orphan receptor C): biochemical pActivity 6.48
- SMN1 (survival of motor neuron 1, telomeric): biochemical pActivity 4.85
